Phocoenoides dalli dalli: curated Gene Ontology annotations
Source: UniProt-GOA
Evidence codes: ISS sequence or structural similarity

nitrite reductase activity (molecular function, GO:0098809)
- MB (Myoglobin): enables, ISS

oxygen carrier activity (molecular function, GO:0005344)
- MB: enables, ISS

peroxidase activity (molecular function, GO:0004601)
- MB: enables, ISS

sarcoplasm (cellular component, GO:0016528)
- MB: located in, ISS

removal of superoxide radicals (biological process, GO:0019430)
- MB: involved in, ISS
